Organism: Aspergillus nidulans FGSC A4
Source: Gene Ontology annotations
Aspect: molecular function
Evidence codes: IDA direct assay; IMP mutant phenotype

Genes annotated directly (1):
- uapA: enables, IDA PMID:16464466; IDA PMID:16923727; IMP PMID:16464466; IMP PMID:20188741

Further genes annotated to more specific terms (1):
ANIA_09083

GO term: purine nucleobase binding
Binding to a purine nucleobase, an organic nitrogenous base with a purine skeleton.
Identifier: GO:0002060
Synonyms: purine base binding
Parent terms: is a nucleobase binding
Child terms with annotated genes: adenine binding (1)
